ARHGDIA (Homo sapiens): relations recorded in curated interaction databases

ARHGDIA interacts with ACTL6A (BioGRID/HPRD) [PMID 16169070]; ADRB2 (BioGRID) [PMID 24561123]; AGR2 (BioGRID) [PMID 30575818]; AGRN (BioGRID) [PMID 29872149]; AHNAK (BioGRID) [PMID 26344197]; ALDOA (BioGRID) [PMID 26344197]; ALDOC (BioGRID) [PMID 26344197]; ANKRD13A (IntAct/BioGRID) [PMID 27173435]; APEX1 (BioGRID) [PMID 28986522]; ASS1 (BioGRID) [PMID 26344197]; ATXN3 (BioGRID) [PMID 15952105]; BAG1 (BioGRID) [PMID 34428256]; BAK1 (IntAct/BioGRID) [PMID 21900206]; BAP1 (BioGRID) [PMID 35446349]; BID (BioGRID) [PMID 15659383]; BIRC3 (BioGRID) [PMID 30948266]; BRD4 (BioGRID) [PMID 32416067]; CASP10 (BioGRID) [PMID 15659383]; CASP3 (BioGRID) [PMID 18723680]; CASP7 (BioGRID) [PMID 18723680]; CASP8 (BioGRID) [PMID 15659383]; CBX5 (IntAct/BioGRID) [PMID 21900206]; CCDC8 (BioGRID) [PMID 24711643]; CCNF (BioGRID) [PMID 33729478]; CD274 (BioGRID) [PMID 32941674].
ARHGDIA interacts with CDC42 (BIND/IntAct/BioGRID/HPRD) [PMID 9490022, 10676816, 17353931, 20936779, 21900206, 24276241 and 3 more]; CDK2 (BioGRID) [PMID 21319273]; CDKN1B (IntAct/BioGRID/HPRD) [PMID 16169070]; CFTR (IntAct) [PMID 36012204]; COLEC10 (HPRD) [PMID 16236267]; COMMD4 (BioGRID) [PMID 26344197]; COTL1 (BioGRID) [PMID 26344197]; CSTB (BioGRID) [PMID 24981860]; CUL3 (IntAct/BioGRID) [PMID 21145461, 32876072]; CUL7 (BioGRID) [PMID 24711643]; CYCS (BioGRID) [PMID 24981860]; DDTL (BioGRID) [PMID 24981860]; DHX9 (IntAct/BioGRID) [PMID 17353931]; DUT (BioGRID) [PMID 26344197]; EIF2B1 (IntAct/BioGRID) [PMID 17353931]; EIF2B4 (IntAct/BioGRID) [PMID 27173435]; ENO2 (BioGRID) [PMID 26344197]; EP300 (BioGRID) [PMID 26719334]; ESR1 (BioGRID) [PMID 21447808]; ESR2 (BioGRID) [PMID 29509190]; EWSR1 (IntAct/BioGRID) [PMID 17353931, 24999758]; EZH2 (BioGRID) [PMID 36517590]; EZR (IntAct/BioGRID) [PMID 15659383, 20711218, 26344197]; FADD (BioGRID) [PMID 15659383]; FAM98B (BioGRID) [PMID 26344197].
ARHGDIA interacts with FAS (BioGRID) [PMID 15659383]; FASLG (BioGRID) [PMID 15659383]; FBXW7 (BioGRID) [PMID 28772241]; FCER1G (IntAct) [PMID 31585087]; FEN1 (IntAct/BioGRID/HPRD) [PMID 16169070]; FUS (IntAct) [PMID 17353931]; GDI1 (BioGRID) [PMID 26344197]; HAAO (IntAct/BioGRID) [PMID 21900206]; HDAC6 (BioGRID) [PMID 26719334]; HDLBP (BioGRID) [PMID 36244648]; HERPUD1 (IntAct/BioGRID) [PMID 21900206]; HINT1 (BioGRID) [PMID 26344197]; HNRNPA3 (IntAct/BioGRID) [PMID 17353931]; HNRNPAB (IntAct/BioGRID) [PMID 17353931]; HSD17B10 (IntAct/BioGRID) [PMID 26344197, 29128334]; HSPB1 (BioGRID) [PMID 26344197]; IGF2BP1 (IntAct/BioGRID) [PMID 17353931]; IKBKG (BioGRID) [PMID 24240172]; IMPA1 (BioGRID) [PMID 26344197]; IMPA2 (BioGRID) [PMID 26344197]; ISYNA1 (BioGRID) [PMID 26344197]; JUN (IntAct) [PMID 25609649]; JUP (IntAct/BioGRID/HPRD) [PMID 16169070]; KAT2B (BioGRID) [PMID 26719334]; KCNRG (IntAct) [PMID 21900206].
ARHGDIA interacts with KCTD5 (BioGRID) [PMID 32876072]; KIF14 (BioGRID) [PMID 31586073]; KRAS (BioGRID) [PMID 34079125]; LGALS8 (BioGRID) [PMID 34225486]; LMNA (BioGRID) [PMID 35271311]; LMTK3 (IntAct/BioGRID) [PMID 35384245]; LRRK2 (IntAct/BioGRID) [PMID 31046837]; MAP2K2 (IntAct/BioGRID) [PMID 32707033]; MAP3K7 (IntAct/BioGRID) [PMID 32707033]; MAPK6 (IntAct/BioGRID) [PMID 21900206]; MAPK8 (BioGRID) [PMID 15659383]; MAPT (IntAct) [PMID 35063084]; MARCKS (BioGRID) [PMID 30942445]; MDH1 (BioGRID) [PMID 24981860]; MSN (BioGRID) [PMID 15659383, 26344197]; MSX2 (BioGRID) [PMID 35356984]; MTPN (BioGRID) [PMID 24981860]; MYC (BioGRID) [PMID 29467282]; MYLK (IntAct/BioGRID) [PMID 32707033]; MYLK4 (IntAct/BioGRID) [PMID 32707033]; MYO10 (BioGRID) [PMID 36861887]; NAA40 (BioGRID) [PMID 33916271]; NBR1 (BioGRID) [PMID 33545068]; NEDD4L (IntAct/BioGRID/HPRD) [PMID 16169070]; NPEPL1 (BioGRID) [PMID 26344197].
ARHGDIA interacts with NTRK1 (BioGRID) [PMID 25921289]; OTUB1 (IntAct) [PMID 26752685]; PAFAH1B1 (BioGRID) [PMID 36192543]; PAK1 (BIND/BioGRID) [PMID 15225553, 27835684]; PCNA (BioGRID) [PMID 26344197]; PDIA3 (BioGRID) [PMID 26344197]; PFKM (BioGRID) [PMID 26344197]; PFKP (BioGRID) [PMID 26344197]; PINK1 (BioGRID) [PMID 31300519]; PIR (BioGRID) [PMID 22939629]; PLEKHA4 (BioGRID) [PMID 31091453]; PLS3 (BioGRID) [PMID 26344197]; POT1 (IntAct/BioGRID) [PMID 21044950]; PRKCZ (IntAct/BioGRID) [PMID 32707033]; PRKD2 (IntAct/BioGRID) [PMID 32707033]; PRKN (BioGRID) [PMID 35256949, 35987950]; PRRC2B (IntAct/BioGRID) [PMID 27173435]; PSMD10 (BioGRID) [PMID 20628200]; RAB11A (BioGRID) [PMID 26344197, 37232246]; RAB25 (BioGRID) [PMID 37232246]; RAB4A (BioGRID) [PMID 37232246]; RAC1 (IntAct/BioGRID/HPRD) [PMID 9490022, 10346909, 10673424, 11368848, 11513578, 11513579 and 10 more]; RAC2 (BIND/BioGRID/HPRD) [PMID 9490022, 11368848, 11513578]; RAC3 (IntAct/BioGRID) [PMID 21900206, 35271311]; RAF1 (BioGRID) [PMID 36244648].
ARHGDIA interacts with RAP1A (BioGRID) [PMID 26344197]; RBM39 (BioGRID) [PMID 28302793]; RDX (IntAct/BioGRID/HPRD) [PMID 9287351, 9681826, 26344197]; RECQL4 (BioGRID) [PMID 29229926]; RHOA (BIND/IntAct/BioGRID/HPRD) [PMID 9194563, 9490022, 10489445, 11149925, 11368848, 14749388 and 10 more]; RHOB (IntAct/BioGRID) [PMID 19637314, 34079125]; RHOC (IntAct/BioGRID) [PMID 17353931, 26344197, 35271311, 36192543]; RHOG (IntAct/BioGRID) [PMID 11368848, 33513601, 35271311]; RHOH (BioGRID) [PMID 11368848, 11809807]; RIGI (BioGRID) [PMID 32513696]; RIPK4 (IntAct/BioGRID) [PMID 32707033]; RPS28 (BioGRID) [PMID 24981860]; S100A9 (IntAct) [PMID 28152021]; SDHC (IntAct/BioGRID) [PMID 21900206]; SET (IntAct) [PMID 17245428]; SH2D3C (IntAct/BioGRID) [PMID 31980649]; SH3GL3 (IntAct/BioGRID/HPRD) [PMID 16169070]; SIRT2 (BioGRID) [PMID 26719334]; SIRT7 (BioGRID) [PMID 22586326]; SMARCB1 (IntAct) [PMID 30108113]; SOX2 (BioGRID) [PMID 34732716]; ST3GAL4 (HPRD) [PMID 16169070]; STOM (IntAct/BioGRID) [PMID 27173435]; SUMO3 (BioGRID) [PMID 26344197]; SUMO4 (BioGRID) [PMID 26344197].
ARHGDIA interacts with SUN2 (IntAct/BioGRID) [PMID 30833792]; TBCA (BioGRID) [PMID 24981860]; TERF1 (IntAct/BioGRID) [PMID 21044950]; TINF2 (IntAct/BioGRID) [PMID 21044950]; TNFRSF10B (BioGRID) [PMID 15659383]; TNFRSF19 (IntAct) [PMID 30337686]; TNFRSF1A (BioGRID) [PMID 15659383]; TRIM13 (BioGRID) [PMID 21900206]; TRIM24 (IntAct/BioGRID) [PMID 24981860]; TRIM67 (BioGRID) [PMID 36215168]; TWF2 (IntAct/BioGRID) [PMID 21900206]; TXN (BioGRID) [PMID 26344197]; U2AF2 (BioGRID) [PMID 26641092]; UBE2I (BioGRID) [PMID 26719334]; UBE2L6 (IntAct/BioGRID) [PMID 21900206]; UBE2M (BioGRID) [PMID 28581483]; UBE2R2 (IntAct/BioGRID) [PMID 21900206]; UCHL3 (BioGRID) [PMID 26344197]; UFM1 (IntAct/BioGRID) [PMID 21900206]; VAV1 (BIND/HPRD) [PMID 10664460]; VCP (BioGRID) [PMID 35562734]; WDR26 (BioGRID) [PMID 27835684]; XIAP (BioGRID) [PMID 21402697, 22532870]; ZRANB1 (BioGRID) [PMID 35944360].